Organism: Homo sapiens
Source: Harmonizome dataset PFOCR Pathway Figure Associations 2024
Set type: pathway
Association: protein-pathway associations extracted from figures in published literature
Measurement: association by literature curation

Genes (7):
- PIK3CA (phosphatidylinositol-4,5-bisphosphate 3-kinase catalytic subunit alpha)
- ERBB2 (erb-b2 receptor tyrosine kinase 2)
- TP53 (tumor protein p53)
- KMT2C (lysine methyltransferase 2C)
- ESR1 (estrogen receptor 1)
- AKT1 (AKT serine/threonine kinase 1)
- NF1 (neurofibromin 1)

Gene list: PMC10951222__F5
Tumor evolutionary analysis and clinical vignettes for patients who derived clinical benefit from palbociclib, everolimus, and exemestane triplet therapy (Pathway Figure Optical Character Recognition, )
Study: PMC10951222
Link: https://pfocr.wikipathways.org/figures/PMC10951222__F5.html
